Gene list: MP_ENLARGED_PANCREAS
Species: Mus musculus
Database: MSigDB 2026.2.Mm, Mammalian Phenotype Ontology
Description: increase of the size of the pancreas compared to controls
Exact source: MP:0003450

Members (24):
Epgn, Uox, Ogt, Serpinf1, Fblim1, Grb10, Ppt2, Klhl6, Trim37, Fah, Sirt1, Camk1d, Calhm2, Gcgr, Pkd1, Prss3b, Stk26, Wdr13, Ctrb1, Lep, Oprm1, Gcg, Strip2, Pparg
